Organism: Homo sapiens
Source: miEAA, NPInter mature

microRNAs (1):
- hsa-miR-185-3p

microRNA set: DENND2A
